Organism: Homo sapiens
Source: ChEA3 tissue library, all tissues
Content: genes co-expressed with the factor in samples of this tissue

Co-expressed genes (300):
RP11-88I21.1, DUXA, PRAMEF19, KHDC1L, PRAMEF18, FOXR1, DPRX, ARGFX, KHDC1P1, PRAMEF20, PRAMEF27, BIK, FAM151A, TPRX1, RP11-554D14.4, ZSCAN5B, PRAMEF6, CTB-25J19.1, PRAMEF17, ZNF679, PRAMEF15, HDGFL1, RP11-265D19.6, PRAMEF4, KLF17,
HNRNPCL2, TRIM53BP, PRAMEF25, ZNF723, C1DP2, ZSCAN4, ZNF735, PRAMEF9, TAS1R1, LEUTX, PRAMEF11, TRIM60, GIP, PRAMEF22, TRIM53AP, MBD3L2, PDCL3, RP11-432M8.17, HNRNPCL3, TRIM61, PRAMEF5, MBD3L3, BRDT, SPMIP9, PRAMEF14,
RP11-321E2.13, C1DP4, RHOXF2B, CCNE1, RP11-257K9.8, HNRNPCL1, RP11-366M4.19, SOX15, RP11-341D18.2, FRAT2, ATP1B3P1, MAJIN, HIPK4, RP11-432M8.11, FMR1NB, TMEM92, SSU72L5, RP11-561N12.2, TRIM43B, NAA11, SSU72L2, TRIM75, AURKC, DSCR8, TEX19,
ZIM3, DPPA3, DPPA3P2, RPL10L, ZNF534, FAR2P4, AC009060.1, RHOXF2, IL17B, KHDC3L, ZNF728, SSU72L4, TRIM51BP, NANOGNB, TRIM43CP, LYPD4, RBMY1A1, GATA6, RFPL4B, RHEBL1, TRIM43, PSORS1C2, TAFA3, AC005682.6, IGHVII-44-2,
AC008810.1, AL135745.1, RP11-536P16.5, RP11-269G24.7, PRAMEF12, CCNA1, SSU72L6, FOXI3, ARL4D, DSCR4, RFPL4A, SOAT2, PRAME, RFPL1, SSX2, ZNF296, RP11-432M8.8, SNAPC2, DPPA5, HNRNPCL4, MT-ND1, GINS3, GTSF1, CCDC178, MANSC4,
TOR1B, AC073333.1, RP11-236F9.2, GPATCH3, KDM4E, PRSS58, ATG5, DPPA2, PABPN1L, FIGLA, TRIM49D2, OR4G3P, RPL23AP21, SIAH1, RP11-1217F2.22, SLC35E4, ZP4, KHDC1, TRIM49D1, MTCO1P42, SSX2B, MFSD2A, VN1R84P, PRAMEF1, TRIM53CP,
SLC6A8, MAGEA2, AC012512.1, FRG1GP, ZNF705G, PLAAT5, FAM162B, CH507-9B2.2, RPL23AP47, RPP25, OR51B5, CCNB1, ZNF479, NRBF2, OVOL2, DNAJC15, AC004813.1, GYPB, AC026248.1, MFAP1, TIMM8A, BP-2189O9.2, DMRTB1, TRIM49C, ZNF705A,
TRIM49, ESRRB, YRDC, BATF3, EFNA4, FKBPL, ELOBP2, SSX1, OXT, AL022067.1, VENTXP3, FRG2C, FRG2B, GFOD1, RBP7, MTMR14, YY1, H2AC1, MAGEA12, RP11-807H22.5, RP11-113K21.3, ACTL8, SPPL3, TRIM49B, ALPG,
LARP1B, EOLA2, RP11-402P6.12, PLPP2, PRR20C, ASS1P11, TGIF2-RAB5IF, RFPL2, ZNF581, WDR45, AL136097.1, PRR23D1, ABCF2, OOEP, CPED1, CR1L, CCDC86, CENPA, PKD1L3, THAP11, SERTAD1, GEMIN8P4, DEFB122, PGAM1P6, CSAG1,
LRRC38, ABCB10P4, WRN, FRG2, MTND4P35, NF1P9, SERTAD3, MKRN4P, RNF113A, HAVCR1, RP13-16H11.9, MAGEA2B, RAD51, ZNF705EP, SMYD3, YPEL2, DNAJC9, RP11-795H16.2, MLNR, RBM46, NARF, AF111168.1, PFDN1, LHB, CT55,
KIF2C, PRR23D2, TRPC7, MRPL12, RRP36, MTCO3P22, VWDE, GYPA, CXorf49, CXorf49B, CTSV, RUMY4, CPEB1, CDIPT, ZNF595, PHF23, SAGE1, CCT6P4, OR51B4, MEIOSIN, NUP214, USP7, SLCO1B7, DNMT1, BAK1,
FBXO5, CFAP58, UBE2L3, CTCFL, UBE2C, AC133551.1, TOMM6, ZFYVE1, C19orf53, ZNF200, COX7B2, SNF8, ATP5PBP7, ATG2A, RTP3, TOPAZ1, GAGE1, MEIKIN, TEAD4, MAD2L1BP, NHP2, LINC00431, SCML2P1, RPS5, POLR1G

Transcription factor: ZNF280A (zinc finger protein 280A)
